Organism: Saccharomyces cerevisiae
Source: YeastEnrichr
Each entry lists genes annotated to a Gene Ontology biological process.

IDI1, MVD1, ERG12, ERG8, HMG1 (isopentenyl diphosphate biosynthetic process (GO:0009240))
VPS71, XBP1, GRX3, GRX4, ESS1 (regulation of histone deacetylation (GO:0031063))
SWC4, HAT1, NGG1, EAF3, ELP4 (histone H4 acetylation (GO:0043967))
CDC43, MRS6, RAM1, RAM2, ECM9, BET4, BET2 (protein prenylation (GO:0018342))
RSP5, MSG5, MSN5, GPA1, SPN1, CRM1, MDM30, FUS3 (regulation of protein export from nucleus (GO:0046825))
BZZ1, VRP1, BNR1, ARC40, BNI1, RHO5, LAS17 (positive regulation of actin filament polymerization (GO:0030838))
FSH1, FSH3, ABZ2, FSH2, MIS1 (folic acid metabolic process (GO:0046655))
BZZ1, BNR1, AIM21, TDA2, BUD14, BNI1, RHO5 (regulation of actin filament polymerization (GO:0030833))
RAD51, DDC1, RAD57, DMC1, SAE3 (response to ionizing radiation (GO:0010212))
VRP1, MYO5, PAN1, MYO3, LAS17, CRN1, ABP1 (positive regulation of actin nucleation (GO:0051127))
SRY1, LPD1, SER1, SER2, MCY1, CYS4, CHA1 (L-serine metabolic process (GO:0006563))
EMI2, HXK2, HXK1, NGK1, GLK1, ROD1 (cellular glucose homeostasis (GO:0001678))
MIH1, CDC55, ZDS2, CDC28, TIP20, ZDS1 (regulation of G2/M transition of mitotic cell cycle (GO:0010389))
RAD53, PFK27, ASF1, TSC11, GPB1, YLR345W, YPT1, CDC31 (regulation of phosphorylation (GO:0042325))
YMR084W, PCM1, GNA1, QRI1, YMR085W, GFA1 (UDP-N-acetylglucosamine metabolic process (GO:0006047))
YJR096W, GCY1, XKS1, GRE3, YPR1, RPE1 (pentose catabolic process (GO:0019323))
WSS1, RSP5, MIG3, SSL2, MSH6, RAD18, RAD3 (response to UV (GO:0009411))
GAS1, GAS3, GAS2, GAS5, GAS4 (fungal-type cell wall (1->3)-beta-D-glucan biosynthetic process (GO:0071970))
RSP5, NGR1, NSR1, SPT4, SPT5, HRP1, TOR2, TOR1 (regulation of RNA metabolic process (GO:0051252))
ACS1, MVD1, ERG12, ERG13, CIT1, ERG8, ACS2, HMG1 (acetyl-CoA metabolic process (GO:0006084))
NUS1, RER2, DFG10, SRT1, DPM1 (dolichol metabolic process (GO:0019348))
LAS1, RCL1, BMS1, TSR1, RPS27B (endonucleolytic cleavage involved in rRNA processing (GO:0000478))
SEC23, SEC12, GOS1, SED4, SAR1, PEF1, NEL1 (regulation of vesicle targeting, to, from or within Golgi (GO:0048209))
SUA7, SSL2, GRX3, GRX4, DOT1, MET28, PHO2 (regulation of transcription regulatory region DNA binding (GO:2000677))
SSK1, STE7, PBS2, STE20, STE11 (positive regulation of MAP kinase activity (GO:0043406))
MCD4, SAL1, MRX21, ANT1, LEU5, PET9 (adenine nucleotide transport (GO:0051503))
MCD4, SAL1, MRX21, ANT1, LEU5, PET9 (purine ribonucleotide transport (GO:0015868))
CET1, ABD1, CEG1, KIN28, CDC28, CTL1, SPT4, SPT5 (7-methylguanosine RNA capping (GO:0009452))
CDC55, CET1, CDC48, UFD1, NPL4 (positive regulation of cellular protein localization (GO:1903829))
DPB2 (EXO1)
CLB6, CLB5, DBF4, FOB1, RPS3, BDP1 (positive regulation of DNA metabolic process (GO:0051054))
BCS1, QCR7, MZM1, FMP25, CBP6, CBP4, QCR9, CBP3 (mitochondrial respiratory chain complex III biogenesis (GO:0097033))
BCS1, QCR7, MZM1, FMP25, CBP6, CBP4, QCR9, CBP3 (respiratory chain complex III assembly (GO:0017062))
ADH4, ADH5, ADH2, ADH3, SFA1, ADH1 (amino acid catabolic process via Ehrlich pathway (GO:0000955))
ADH4, ADH5, ADH2, ADH3, RER2, SFA1, ADH1, SRT1 (alcohol biosynthetic process (GO:0046165))
AAC3, AAC1, VHT1, PET9, TDH3, TPC1 (cofactor transport (GO:0051181))
AFT2, TIS11 (YFH1)
HIS4, HIS3, HIS6, HIS5, HIS7, HIS2, HIS1, PHO2 (histidine metabolic process (GO:0006547))
CDC28, EAF3, SAS2, MOT1, SAS3, HAP5, ESA1 (negative regulation of nucleic acid-templated transcription (GO:1903507))
RCK1, RCK2, IME2, UME1, CDC28, SWE1, IME1, CDC20 (regulation of meiotic cell cycle (GO:0051445))

Collection: GO Biological Process 2018
